Organism: Mus musculus
Source: miEAA, GO Annotations indirect mature

microRNAs (6):
- mmu-miR-149-5p
- mmu-miR-758-3p
- mmu-miR-340-5p
- mmu-miR-324-3p
- mmu-miR-297a-5p
- mmu-miR-541-5p

microRNA set: actin filament fragmentation (GO:0030043)
